Organism: Bos taurus
Source: Gene Ontology annotations
Aspect: molecular function
Evidence codes: IEA electronic annotation

Genes annotated directly (1):
- ALG9 (ALG9 alpha-1,2-mannosyltransferase): enables, IEA

GO term: dol-P-Man:Man(8)GlcNAc(2)-PP-Dol alpha-1,2-mannosyltransferase activity
Catalysis of the reaction: an alpha-D-Man-(1->2)-alpha-D-Man-(1->2)-alpha-D-Man-(1->3)-[alpha-D-Man-(1->2)-alpha-D-Man-(1->3)-[alpha-D-Man-(1->6)]-alpha-D-Man-(1->6)]-beta-D-Man-(1->4)-beta-D-GlcNAc-(1->4)-alpha-D-GlcNAc-diphospho-di-trans,poly-cis-dolichol + a di-trans,poly-cis-dolichyl beta-D-mannosyl phosphate = an alpha-D-Man-(1->2)-alpha-D-Man-(1->2)-alpha-D-Man-(1->3)-[alpha-D-Man-(1->2)-alpha-D-Man-(1->3)-[alpha-D-Man-(1->2)-alpha-D-Man-(1->6)]-alpha-D-Man-(1->6)]-beta-D-Man-(1->4)-beta-D-GlcNAc-(1->4)-alpha-D-GlcNAc-diphospho-di-trans,poly-cis-dolichol + a di-trans,poly-cis-dolichyl phosphate + H+.
Identifier: GO:0052918
Parent terms: is a alpha-1,2-mannosyltransferase activity; is a GlcNAc(2)-PP-Dol mannosyltransferase activity
